Gene list: PMC12211054-spectrum.00100-25-s0002.pdf-59-ZNF101_ZNF101
Species: Homo sapiens
Database: Harmonizome dataset Rummagene Transcription Factor Associations 2026
Study: PMC12211054
Set type: transcription factor
Association: gene-transcription factor associations from automated text-mining of biomedical literature
Measurement: association by text-mining

Genes (49):
- ZNF12 (zinc finger protein 12)
- ZNF121 (zinc finger protein 121)
- ZNF132 (zinc finger protein 132)
- ZNF140 (zinc finger protein 140)
- ZNF141 (zinc finger protein 141)
- ZNF146 (zinc finger protein 146)
- ZNF155 (zinc finger protein 155)
- ZNF181 (zinc finger protein 181)
- ZNF184 (zinc finger protein 184)
- ZNF189 (zinc finger protein 189)
- ZNF205 (zinc finger protein 205)
- ZNF219 (zinc finger protein 219)
- ZNF221 (zinc finger protein 221)
- ZNF233 (zinc finger protein 233)
- ZNF24 (zinc finger protein 24)
- ZNF268 (zinc finger protein 268)
- ZNF280D (zinc finger protein 280D)
- ZNF316 (zinc finger protein 316)
- ZNF383 (zinc finger protein 383)
- ZNF420 (zinc finger protein 420)
- ZNF428 (zinc finger protein 428)
- ZNF441 (zinc finger protein 441)
- ZNF443 (zinc finger protein 443)
- ZNF444 (zinc finger protein 444)
- ZNF480 (zinc finger protein 480)
- ZNF500 (zinc finger protein 500)
- ZNF503 (zinc finger protein 503)
- ZNF540 (zinc finger protein 540)
- ZNF566 (zinc finger protein 566)
- ZNF571 (zinc finger protein 571)
- ZNF598 (zinc finger protein 598, E3 ubiquitin ligase)
- ZNF626 (zinc finger protein 626)
- ZNF639 (zinc finger protein 639)
- ZNF646 (zinc finger protein 646)
- ZNF653 (zinc finger protein 653)
- ZNF654 (zinc finger protein 654)
- ZNF680 (zinc finger protein 680)
- ZNF710 (zinc finger protein 710)
- ZNF721 (zinc finger protein 721)
- ZNF749 (zinc finger protein 749)
- ZNF782 (zinc finger protein 782)
- ZNF785 (zinc finger protein 785)
- ZNF837 (zinc finger protein 837)
- ZNF845 (zinc finger protein 845)
- ZNF865 (zinc finger protein 865)
- ZNF91 (zinc finger protein 91)
- ZNF92 (zinc finger protein 92)
- ZNRF2 (zinc and ring finger 2)
- ZRSR2 (zinc finger CCCH-type, RNA binding motif and serine/arginine rich 2)
